Set: PMC10330983-ab-22-0432-Supplementary-Table-9.pdf-91-ESS2 GSC2 TS GSC2
Species: Homo sapiens
Database: Enrichr library Rummagene transcription factors
Study: PMC10330983
Set type: gene sets mined from supplementary tables of open-access papers
Resource: https://rummagene.com/

Genes (10):
ATOSA, EVI5, EXOC1L, EXT1, EYA4, F5, FAM240B, FARP2, FBLIM1, FBXL17
